# Aceruloplasminemia

Organism: Homo sapiens
Source: Enrichr library Rare Diseases GeneRIF ARCHS4 Predictions
Set type: genes associated with a disease
Resource: https://www.ncbi.nlm.nih.gov/gene/about-generif

Genes (200):
HGFAC HABP2 CES1 HPX POR FMO3 C4B_2 CFH HPN ITIH1 C9 UGT2B7 C4B C3 CFB C1RL SERPINA4 FGA ENTPD5 ABCB4 GYS2 VTN SEC16B CYP2E1 AMBP
UGT2B27P BAAT APOC1 C1S C4BPA AKR1C4 HRG C8B HSD17B6 CPB2 CYP8B1 HPD AGXT2 F2 APOC4-APOC2 C4A PLG APOA2 SERPINC1 SMLR1 SLC39A14 MST1 AGT GCKR APOM
H6PD NR1H4 C2 ITIH2 AGXT ANG C8A GLYCTK SNTB1 IGFBP1 ITIH4 C5 PON1 ACOX2 C2orf72 ABCB11 CYP2C8 ADH1A CFHR3 F9 MBL2 ALDH4A1 KNG1 SEMA4G SLC38A3
FMO5 SLC28A1 UGT2B15 DPYS TF F7 ADH4 SERPINA1 ACOT12 C6 HYAL1 CFI UGT1A1 BHMT ADH6 PIPOX TAT SERPINA7 FGB APCS AMDHD1 SLC25A47 PAH SAA4 ABCG5
CYP2D6 F12 RP4-608O15.3 C3P1 UGT1A4 IGFALS A2M APOF FGL1 APOA5 EHHADH ADH1C CYP2C18 HGD CYP2C9 TDO2 AFM SERPINA3 ACSM2A ANGPTL3 ABCC6 AOX1 ATRN AHSG RGN
UGT1A3 HNF4A APOC3 HAO1 OTC PROS1 MLXIPL CFHR4 MASP2 APOH PCSK6 F13B RBP5 CFHR2 HP FTCD SLCO1B1 RP11-407N17.3 MST1P2 ABCG8 CYP4F2 CFHR5 APOB PRODH2 HPR
SLC13A5 SERPINA11 SERPINA5 APOC2 PGLYRP2 ASGR2 UGT2B10 UROC1 SLC22A7 HAO2 PLGLB2 FGG NR1I2 CYP2A6 TMT1A INHBC CFHR1 ACSM2B SELENOP GNMT ORM1 ALB BHMT2 MAT1A G6PC1
ACSM5 PROC GBP7 UGT2B4 CPN2 ASGR1 A1CF ARG1 MTND4P20 SLC22A1 SLC2A2 ITIH3 GJB1 A1BG SERPIND1 RBP4 CYP4A11 EPHX1 ABCC2 F11 TFR2 F5 SERPINF2 ORM2 RP5-966M1.6
